ribosome
Candida parapsilosis CDC317, Gene Ontology annotations

An intracellular organelle, about 200 A in diameter, consisting of RNA and protein. It is the site of protein biosynthesis resulting from translation of messenger RNA (mRNA). It consists of two subunits, one large and one small, each containing only protein and RNA. Both the ribosome and its subunits are characterized by their sedimentation coefficients, expressed in Svedberg units (symbol: S). Hence, the prokaryotic ribosome (70S) comprises a large (50S) subunit and a small (30S) subunit, while the eukaryotic ribosome (80S) comprises a large (60S) subunit and a small (40S) subunit. Two sites on the ribosomal large subunit are involved in translation, namely the aminoacyl site (A site) and peptidyl site (P site). Ribosomes from prokaryotes, eukaryotes, mitochondria, and chloroplasts have characteristically distinct ribosomal proteins.

Identifier: GO:0005840
Parent terms: is a intracellular membraneless organelle
Child terms with annotated genes: organellar ribosome (1); ribosomal subunit (23)
Aspect: cellular component
Evidence codes: IEA electronic annotation

Genes annotated directly: located in, IEA (103):
RPL20B, RPL40B, CPAR2_500930, MRPS9, RPL43A, RPL9B, RPS15, CPAR2_108950, RPL38, CPAR2_403460, RPL18, CPAR2_800110, CPAR2_302710, RPS14B, RPL28, RPL5, MRP17, CPAR2_300290, CPAR2_103780, RPL12, CPAR2_105170, RPL17B, RPS30, RPL10, RPL15A,
RPS18, RPS20, RPL13, MRP2, RPS6A, RPS27, RPS13, CPAR2_804350, CPAR2_210770, RPS4A, RPS22A, RPL4B, RPS1, MRPL6, CPAR2_406640, CPAR2_103580, CPAR2_209450, IMG2, RPL25, RPL11, CPAR2_501830, RPL14, RPS19A, CPAR2_109350, RPS7A,
RPL23A, RPL42, RPL32, RPL35, CPAR2_807770, RPL27A, CPAR2_205880, CPAR2_704230, CPAR2_802920, CPAR2_803720, RPS16A, MRP20, RPL2, CPAR2_209410, YML6, CPAR2_803420, RPS24, RPS21, CPAR2_105600, RPS27A, CPAR2_702190, RPL6, RPS8A, CPAR2_106320, CPAR2_212840,
RPL21A, CPAR2_601250, RPS28B, MNP1, CPAR2_402390, MRP7, CPAR2_602170, RPL37B, RPS23A, CPAR2_702010, RPL3, RPS42, RPS26A, YST1, RPL16A, MRPL19, MRPL8, CPAR2_208930, RPL29, RPS17B, RPS21B, RPL39, RPS12, CPAR2_501680, CPAR2_304170,
RPL19A, CPAR2_503450, UBI3

Further genes annotated to more specific terms (11):
- CPAR2_202200 (mitochondrial 37S ribosomal protein uS4m)
- CPAR2_204190 (mitochondrial 54S ribosomal protein bL32m)
- CPAR2_502390 (mitochondrial 54S ribosomal protein uL1m)
- CPAR2_803700 (snoRNA-binding rRNA-processing protein)
- MRPL10 (mitochondrial 54S ribosomal protein uL15m)
- MRPL33 (mitochondrial 54S ribosomal protein uL30m)
- MRPL4
- RPL10A (60S ribosomal protein uL1)
- RPS3 (40S ribosomal protein uS3)
- RPS5 (40S ribosomal protein uS7)
- RPS9B (40S ribosomal protein uS4)
